Organism: Mus musculus
Source: miEAA, miRTarBase mature

microRNAs (5):
- mmu-miR-124-3p
- mmu-miR-150-5p
- mmu-miR-203-3p
- mmu-miR-31-5p
- mmu-miR-489-3p

microRNA set: Myd88
